CMP-N-acetylneuraminate transmembrane transporter activity
Sus scrofa, Gene Ontology annotations

Enables the transfer of a CMP-N-acetylneuraminate from one side of a membrane to the other.

Identifier: GO:0005456
Parent terms: is a pyrimidine nucleotide-sugar transmembrane transporter activity
Aspect: molecular function
Evidence codes: IBA biological aspect of ancestor; IEA electronic annotation

Genes annotated directly (1):
- SLC35A1 (solute carrier family 35 member A1): enables, IBA; IEA
